Gene list: Molecules associated with elastic fibres
Species: Homo sapiens
Database: Harmonizome dataset Reactome Pathways 2014
Link: http://www.reactome.org/PathwayBrowser/#/R-HSA-2129379
Set type: pathway

Genes (30):
- MFAP3 (microfibril associated protein 3)
- GDF5 (growth differentiation factor 5)
- BMP4 (bone morphogenetic protein 4)
- MFAP4 (microfibril associated protein 4)
- VTN (vitronectin)
- LTBP3 (latent transforming growth factor beta binding protein 3)
- ITGAV (integrin subunit alpha V)
- TGFB2 (transforming growth factor beta 2)
- ITGB1 (integrin subunit beta 1)
- BMP10 (bone morphogenetic protein 10)
- ITGB6 (integrin subunit beta 6)
- BMP2 (bone morphogenetic protein 2)
- EFEMP1 (EGF-like fibulin extracellular matrix protein 1)
- ITGB8 (integrin subunit beta 8)
- FBLN2 (fibulin 2)
- EFEMP2 (EGF-like fibulin extracellular matrix protein 2)
- LTBP2 (latent transforming growth factor beta binding protein 2)
- TGFB1 (transforming growth factor beta 1)
- BMP7 (bone morphogenetic protein 7)
- FBLN1 (fibulin 1)
- TGFB3 (transforming growth factor beta 3)
- ITGB3 (integrin subunit beta 3)
- FBLN5 (fibulin 5)
- MFAP5 (microfibril associated protein 5)
- ITGB5 (integrin subunit beta 5)
- LTBP1 (latent transforming growth factor beta binding protein 1)
- ITGA8 (integrin subunit alpha 8)
- MFAP1 (microfibril associated protein 1)
- LTBP4 (latent transforming growth factor beta binding protein 4)
- MFAP2 (microfibril associated protein 2)
